trabecula formation
Homo sapiens, Harmonizome dataset GO Biological Process Annotations 2015

The process of creating a trabecula in an organ. A trabecula is a small, often microscopic, tissue element in the form of a small beam, strut or rod, which generally has a mechanical function. Trabecula are usually but not necessarily, composed of dense collagenous tissue. (Gene Ontology, GO_0060343)

Link: http://amigo.geneontology.org/amigo/term/GO:0060343
Set type: biological process

Genes (24):
- TEK (TEK receptor tyrosine kinase)
- HEY2 (hes related family bHLH transcription factor with YRPW motif 2)
- CAV3 (caveolin 3)
- TGFBR3 (transforming growth factor beta receptor 3)
- MMP2 (matrix metallopeptidase 2)
- SLC40A1 (solute carrier family 40 member 1)
- WNT10B (Wnt family member 10B)
- SRF (serum response factor)
- FHL2 (four and a half LIM domains 2)
- COL1A1 (collagen type I alpha 1 chain)
- PPARGC1B (PPARG coactivator 1 beta)
- NKX2-5 (NK2 homeobox 5)
- SMARCA4 (SWI/SNF related BAF chromatin remodeling complex subunit ATPase 4)
- THBS3 (thrombospondin 3)
- FKBP1A (FKBP prolyl isomerase 1A)
- EGLN1 (egl-9 family hypoxia inducible factor 1)
- SFRP1 (secreted frizzled related protein 1)
- ADAMTS1 (ADAM metallopeptidase with thrombospondin type 1 motif 1)
- OVOL2 (ovo like zinc finger 2)
- HEY1 (hes related family bHLH transcription factor with YRPW motif 1)
- BMP10 (bone morphogenetic protein 10)
- MSX2 (msh homeobox 2)
- RBP4 (retinol binding protein 4)
- FBN2 (fibrillin 2)
